# phosphatidylserine floppase activity

Organism: Sus scrofa
Source: Gene Ontology annotations
Aspect: molecular function
Evidence codes: IBA biological aspect of ancestor; IEA electronic annotation

Catalysis of the movement of phosphatidylserine from the cytosolic to the exoplasmic leaflet of a membrane, using energy from the hydrolysis of ATP.

Genes annotated directly (2):
- ABCA1 (ATP binding cassette subfamily A member 1): enables, IBA; IEA
- ABCA7 (ATP binding cassette subfamily A member 7): enables, IBA; IEA

Genes annotated directly: enables, IEA (6):
- ATP8B1 (ATPase phospholipid transporting 8B1)
- ATP11B (ATPase phospholipid transporting 11B (putative))
- ATP8A1 (ATPase phospholipid transporting 8A1)
- ATP8B3 (ATPase phospholipid transporting 8B3)
- ATP11A (ATPase phospholipid transporting 11A)
- LOC100625134 (phospholipid-transporting ATPase IB)

Identifier: GO:0090556
Synonyms: phosphatidylserine floppase activity (cytosolic to exoplasmic leaflet)
Parent terms: is a floppase activity
